Organism: Rattus norvegicus
Source: miEAA, miRTarBase mature

microRNAs (1):
rno-miR-27a-3p

microRNA set: Ppara
